retinal vein
Mus musculus, Alliance of Genome Resources curated wild-type expression

Identifier: EMAPA:37185
Parent terms: is a vein
Aspect: anatomical structure

Genes expressed here (2):
- Cdh5 (cadherin 5): (TS28, immunohistochemistry) PMID:28779009
- Dach1 (dachshund family transcription factor 1): (TS28, immunohistochemistry) PMID:28779009
